glycolytic process through fructose-6-phosphate
Schizosaccharomyces pombe, Gene Ontology annotations

The chemical reactions and pathways resulting in the breakdown of a monosaccharide into pyruvate, occurring through a fructose-6-phosphate intermediate, with the concomitant production of ATP and NADH.

Identifier: GO:0061615
Synonyms: glycolysis through fructose-6-phosphate
Parent terms: is a glycolytic process
Child terms with annotated genes: glycolytic process through glucose-6-phosphate (13)
Aspect: biological process
Evidence codes: IEA electronic annotation

Complexes and other annotated entities (1):
- 6-phosphofructokinase complex: involved in, IEA

Further genes annotated to more specific terms (13):
- eno102 (enolase)
- gpd3 (glyceraldehyde 3-phosphate dehydrogenase Gpd3)
- fba1 (fructose-bisphosphate aldolase Fba1)
- pgi1 (glucose-6-phosphate isomerase)
- gpm1 (phosphoglycerate mutase Gpm1)
- pgk1 (phosphoglycerate kinase Pgk1)
- hxk1 (hexokinase 1)
- hxk2 (hexokinase 2)
- pyk1 (pyruvate kinase)
- tdh1 (glyceraldehyde-3-phosphate dehydrogenase Tdh1)
- pfk1 (6-phosphofructokinase)
- tpi1 (triose-phosphate isomerase Tpi1)
- eno101 (enolase)
